Organism: Homo sapiens
Source: Harmonizome dataset Virus MINT Protein-Virus Interactions
Set type: virus
Association: protein-virus associations from curated protein interaction studies
Measurement: association by literature curation

Genes (182):
HNRNPM, GAPDH, HLA-A, DNAJB5, CD74, SF3B1, SF3B2, MAGED1, HOMER3, HNRNPA0, IARS1, TES, RAD50, SP100, SHROOM3, PSMA3, TIMM50, CLTC, XPOT, H2BC5, CIRSR, RPS16, PRPF8, QARS, PCCA,
H1-3, EGFL7, CDK1, IQGAP2, UBE2I, HBB, ILF3, GRPEL1, RPL31, HNRNPAB, RPS3A, TSNARE1, SNRPD2, SNRPB2, RBPMS, SFPQ, PSMD2, MLF2, RPL12, HNRNPCL1, PTBP1, TRA2B, RUVBL1, HNRNPA1, CTSC,
PSMC2, HSPB1, DNAJB6, SELENOP, HNRNPU, CTBP1, XRCC5, HNRNPA2B1, RPL10, NUCLEOLIN, RPS17, NTN4, NUCB1, CSE1L, HSPA5, SH3GLB1, SERTAD1, PRMT1, HNRNPR, RPL13, NIPSNAP2, DDX17, HNRNPD, RPS13, TRAF1,
LZTS2, NUCB2, ALDH1B1, SET, HLA-B, DKK3, RPL18, PIGS, RCN2, NFKB1, HSPA8, CLPX, SNX4, LTBP4, GCN1, BAG6, TUBA1A, CASKIN2, RPL8, TRAF3IP3, TUBB, MFSD1, FLNC, RPS8, APOL3,
TNXB, RSL1D1, HNRNPK, RUVBL2, RFC3, HAX1, GRN, RPS9, PLSCR1, UBC, LDHB, FBLN2, DNAJB1, RPL9, GLUD1, DDX5, SNRPA, DARS1, NONO, RPS23, PARP4, FBLN5, SEC13, HSPA1A, RBCK1,
CERS4, TXNDC11, FN1, H1-10, DHX9, TUBA1B, RCN1, ACTN1, CAPZA1, P4HA2, RPL22, MAPK7, IGLL1, TRAF2, MAPRE1, LRPPRC, WDR77, PSMB6, SEC16A, RPL23, CAD, RPS18, PSME3, NIPSNAP1, TNNT3,
AKAP8L, EFEMP1, PCCB, SNRNP200, SLC25A6, MARCO, LAMB2, EPRS1, SERBP1, SRSF1, PHYHD1, UBR5, CCHCR1, SLIT3, CCDC14, SSBP1, RPL3, EIF3B, RPL17-C18orf32, BAG2, EFEMP2, SYNCRIP, OPTN, RPS2, PCBP2,
VWF, RPS6, RPL7A, HSPD1, NUP93, RPL7, KHDRBS1

Gene set: Epstein-Barr virus (strain GD1)
